Gene set: GOMF_HISTONE_H4K20ME1_READER_ACTIVITY
Species: Homo sapiens
Database: MSigDB 2026.2.Hs, GO molecular function
Description: histone H4K20me1 reader activity
Exact source: GO:0140117

Members (5):
MBTD1, NCAPD3, L3MBTL1, L3MBTL2, NCAPG2
